# tetrahydrofolylpolyglutamate biosynthetic process

Organism: Aspergillus nidulans FGSC A4
Source: Gene Ontology annotations
Aspect: biological process
Evidence codes: IBA biological aspect of ancestor; IEA electronic annotation

The chemical reactions and pathways resulting in the formation of tetrahydrofolylpolyglutamate, a folate derivative comprising tetrahydrofolate attached to a chain of glutamate residues.

Genes annotated directly (2):
- ANIA_03840 (tetrahydrofolate synthase): involved in, IBA; IEA
- ANIA_04384 (dihydrofolate synthase): involved in, IEA

Identifier: GO:0046901
Synonyms: tetrahydrofolate polyglutamylation; tetrahydrofolyl-[Glu](n) biosynthesis; tetrahydrofolyl-[Glu](n) biosynthetic process; tetrahydrofolylpolyglutamate anabolism; tetrahydrofolylpolyglutamate biosynthesis; tetrahydrofolylpolyglutamate formation
Parent terms: is a folic acid-containing compound biosynthetic process; is a tetrahydrofolylpolyglutamate metabolic process
